PLCD1 (Homo sapiens): relations recorded in curated interaction databases

PLCD1 interacts with ANLN (BioGRID) [PMID 31586073]; ANXA9 (BioGRID) [PMID 33961781]; APP (BioGRID) [PMID 21832049]; CALM1 (HPRD) [PMID 15817490]; CALM2 (HPRD) [PMID 15817490]; CALM3 (HPRD) [PMID 15817490]; CAPZA2 (BioGRID) [PMID 33961781]; CSGALNACT1 (BioGRID) [PMID 33961781]; DHRS12 (BioGRID) [PMID 33961781]; DUSP14 (BioGRID) [PMID 33961781]; DYM (BioGRID) [PMID 33961781]; F11R (BioGRID) [PMID 33961781]; FBXL4 (IntAct/BioGRID) [PMID 28514442, 33961781]; FBXO3 (BioGRID) [PMID 33961781]; FOS (BioGRID) [PMID 33961781]; GAP43 (BioGRID/HPRD) [PMID 12805215]; GATD3 (BioGRID) [PMID 33961781]; GDF5 (IntAct/BioGRID) [PMID 28514442, 33961781]; GPBP1 (IntAct/BioGRID) [PMID 28514442, 33961781]; HGS (IntAct/BioGRID) [PMID 32296183]; HRAS (BioGRID) [PMID 30442766]; IL31RA (IntAct/BioGRID) [PMID 28514442, 33961781]; IQGAP1 (IntAct) [PMID 23982733]; IQUB (BioGRID) [PMID 33961781]; ITGAD (BioGRID) [PMID 33961781].
PLCD1 interacts with KCNE3 (BioGRID) [PMID 33961781]; KDELR2 (BioGRID) [PMID 33961781]; KIF14 (BioGRID) [PMID 31586073]; KIF20A (BioGRID) [PMID 31586073]; KIF3A (IntAct/BioGRID) [PMID 28514442]; KPNB1 (IntAct/HPRD) [PMID 16115628]; KRAS (BioGRID) [PMID 30442766]; MAPT (IntAct) [PMID 35063084]; NRAS (BioGRID) [PMID 30442766]; NTAQ1 (IntAct/BioGRID) [PMID 32296183]; PAXIP1 (BioGRID) [PMID 22990118]; PEMT (BioGRID) [PMID 33961781]; PLD5 (BioGRID) [PMID 33961781]; PLEC (IntAct/BioGRID) [PMID 30021884]; PNMA2 (BioGRID) [PMID 33961781]; PTDSS1 (BioGRID) [PMID 33961781]; PYHIN1 (IntAct/BioGRID) [PMID 26186194, 28514442, 33961781]; RAB11B (IntAct/BioGRID) [PMID 26186194, 28514442]; RAB39B (BioGRID) [PMID 33961781]; RALA (BioGRID/HPRD) [PMID 15817490]; RALB (HPRD) [PMID 15817490]; RBM24 (IntAct/BioGRID) [PMID 26186194, 28514442, 33961781]; SCG5 (BioGRID) [PMID 33961781]; SGIP1 (BioGRID) [PMID 33961781]; SMARCD1 (IntAct/BioGRID) [PMID 26186194, 28514442, 33961781].
PLCD1 interacts with SOX2 (BioGRID) [PMID 34732716]; SRFBP1 (BioGRID) [PMID 33961781]; SRMS (BioGRID) [PMID 33961781]; TEX35 (IntAct/BioGRID) [PMID 26186194, 28514442, 33961781]; TGM2 (IntAct/BioGRID/HPRD) [PMID 9512491, 10518533, 16709602]; TMTC4 (BioGRID) [PMID 33961781]; TRIM67 (BioGRID) [PMID 36215168]; USP6NL (BioGRID) [PMID 33961781]; ZBTB18 (IntAct) [PMID 35800763].